Gene set: rhombomere 5
Species: Danio rerio
Database: FishEnrichr library Phenotype GeneRIF
Set type: genes linked to the term through PubMed papers that mention both

Genes (14):
cdx1a, cdx4, cyp26a1, cyp26b1, cyp26c1, egr2b, hoxb1a, hoxb1b, mycn, pcdh19, ppp1r12a, spry4, supt5h, tshz1
